Organism: Homo sapiens
Source: Enrichr library Rummagene transcription factors
Set type: gene sets mined from supplementary tables of open-access papers
Resource: https://rummagene.com/

Genes (11):
- E2F4 (E2F transcription factor 4)
- ETS1 (ETS proto-oncogene 1, transcription factor)
- GATA1 (GATA binding protein 1)
- IRF1 (interferon regulatory factor 1)
- MXI1 (MAX interactor 1, dimerization protein)
- NR2C2 (nuclear receptor subfamily 2 group C member 2)
- RFX5 (regulatory factor X5)
- SREBF1 (sterol regulatory element binding transcription factor 1)
- TAF1 (TATA-box binding protein associated factor 1)
- TAF1L (TATA-box binding protein associated factor 1 like)
- USF2 (upstream transcription factor 2, c-fos interacting)

Set: PMC7426400-Data Sheet 1.docx-23-CEBPB CEBPB
Study: PMC7426400
